Organism: Rattus norvegicus
Source: Rat Genome Database, Mammalian Phenotype annotations

Genes whose perturbation gives this phenotype (1):
- F8 (coagulation factor VIII): PMID:27060449

Further genes annotated to more specific terms (1):
- Ncf1 (neutrophil cytosolic factor 1)

Phenotype: joint inflammation
local accumulation of fluid, plasma proteins, and leukocytes in the joints
Identifier: MP:0002933
Parent terms: is a increased inflammatory response; is a abnormal joint physiology
Child terms with annotated genes: autoimmune arthritis (1)
